Signature: Breast_Yau07_145genes
Species: Homo sapiens
Database: GeneSigDB
Description: SuppTable3. PAM-derived age signature selected on the bases of minimizing individual cross-validation errors for both old and young cohorts The 'o score' and the 'y score' represents a probe's contribution to the classification into the corresponding age cohorts.
Tissue: Breast
Study organism: Human
Platform: affy_U133A
Source paper: PMID 17850661, TableS31

Genes (128):
- ENTPD3 (ectonucleoside triphosphate diphosphohydrolase 3)
- COBLL1 (cordon-bleu WH2 repeat protein like 1)
- TNC (tenascin C)
- LAMA3 (laminin subunit alpha 3)
- G0S2 (G0/G1 switch 2)
- RAI2 (retinoic acid induced 2)
- MANSC1 (MANSC domain containing 1)
- SERPINA6 (serpin family A member 6)
- MYBL1 (MYB proto-oncogene like 1)
- SLC25A12 (solute carrier family 25 member 12)
- RETREG1 (reticulophagy regulator 1)
- SLC26A2 (solute carrier family 26 member 2)
- SC5D (sterol-C5-desaturase)
- SOD3 (superoxide dismutase 3)
- S100A7 (S100 calcium binding protein A7)
- HOXB5 (homeobox B5)
- S100A14 (S100 calcium binding protein A14)
- ANG (angiogenin)
- FASN (fatty acid synthase)
- GCLM (glutamate-cysteine ligase modifier subunit)
- NUPR1 (nuclear protein 1, transcriptional regulator)
- PTHLH (parathyroid hormone like hormone)
- PPFIBP2 (PPFIB scaffold protein 2)
- LAMB3 (laminin subunit beta 3)
- JUP (junction plakoglobin)
- PLIN1 (perilipin 1)
- CDC20 (cell division cycle 20)
- SEZ6L2 (seizure related 6 homolog like 2)
- LGALS8 (galectin 8)
- LRP2 (LDL receptor related protein 2)
- SCGB1D2 (secretoglobin family 1D member 2)
- EPYC (epiphycan)
- EFNA1 (ephrin A1)
- TBC1D8B (TBC1 domain family member 8B)
- CARTPT (CART prepropeptide)
- U66061.38
- IQGAP2 (IQ motif containing GTPase activating protein 2)
- CLMN (calmin)
- ARNT2 (aryl hydrocarbon receptor nuclear translocator 2)
- PLN (phospholamban)
- SYNC (syncoilin, intermediate filament protein)
- RGPD2 (RANBP2 like and GRIP domain containing 2)
- REEP1 (receptor accessory protein 1)
- GATM (glycine amidinotransferase)
- ANP32E (acidic nuclear phosphoprotein 32 family member E)
- IGHD (immunoglobulin heavy constant delta)
- FMO1 (flavin containing dimethylaniline monoxygenase 1)
- GPC4 (glypican 4)
- HOXB6 (homeobox B6)
- INHBB (inhibin subunit beta B)
- GREB1 (growth regulating estrogen receptor binding 1)
- ALDH3B2 (aldehyde dehydrogenase 3 family member B2)
- RRM2 (ribonucleotide reductase regulatory subunit M2)
- PTGES (prostaglandin E synthase)
- ETV1 (ETS variant transcription factor 1)
- DLGAP5 (DLG associated protein 5)
- SASH1 (SAM and SH3 domain containing 1)
- KRT23 (keratin 23)
- ATP6V1B1 (ATPase H+ transporting V1 subunit B1)
- SLC12A8 (solute carrier family 12 member 8)
- CYB5A (cytochrome b5 type A)
- LCN2 (lipocalin 2)
- KCNN4 (potassium calcium-activated channel subfamily N member 4)
- RBBP8 (RB binding protein 8, endonuclease)
- CDK1 (cyclin dependent kinase 1)
- PYGL (glycogen phosphorylase L)
- C1orf115 (chromosome 1 open reading frame 115)
- MSMB (microseminoprotein beta)
- TUBA3D (tubulin alpha 3d)
- ESR1 (estrogen receptor 1)
- FAM234B (family with sequence similarity 234 member B)
- MAD2L1 (mitotic arrest deficient 2 like 1)
- GLB1L2 (galactosidase beta 1 like 2)
- HPGD (15-hydroxyprostaglandin dehydrogenase)
- KIF2C (kinesin family member 2C)
- SERPINA5 (serpin family A member 5)
- U4
- DCAF10 (DDB1 and CUL4 associated factor 10)
- LEF1 (lymphoid enhancer binding factor 1)
- HMGCS2 (3-hydroxy-3-methylglutaryl-CoA synthase 2)
- ESRRG (estrogen related receptor gamma)
- AURKA (aurora kinase A)
- LAMC2 (laminin subunit gamma 2)
- TP63 (tumor protein p63)
- CELSR2 (cadherin EGF LAG seven-pass G-type receptor 2)
- TFPI2 (tissue factor pathway inhibitor 2)
- DST (dystonin)
- ST6GALNAC5 (ST6 N-acetylgalactosaminide alpha-2,6-sialyltransferase 5)
- RNASE4 (ribonuclease A family member 4)
- SERPINA1 (serpin family A member 1)
- RHOBTB3 (Rho related BTB domain containing 3)
- GAD1 (glutamate decarboxylase 1)
- KPNB1 (karyopherin subunit beta 1)
- TRIM29 (tripartite motif containing 29)
- MMP9 (matrix metallopeptidase 9)
- S100A2 (S100 calcium binding protein A2)
- DACH1 (dachshund family transcription factor 1)
- CXCL13 (C-X-C motif chemokine ligand 13)
- COL4A6 (collagen type IV alpha 6 chain)
- CDH3 (cadherin 3)
- ENTPD5 (ectonucleoside triphosphate diphosphohydrolase 5)
- WWOX (WW domain containing oxidoreductase)
- LIMCH1 (LIM and calponin homology domains 1)
- ITPR1 (inositol 1,4,5-trisphosphate receptor type 1)
- ZIM2 (zinc finger imprinted 2)
- CPM (carboxypeptidase M)
- TNFSF10 (TNF superfamily member 10)
- GULP1 (GULP PTB domain containing engulfment adaptor 1)
- NLRP2 (NLR family pyrin domain containing 2)
- TCN1 (transcobalamin 1)
- PRSS2 (serine protease 2)
- CRIM1 (cysteine rich transmembrane BMP regulator 1)
- CSE1L (chromosome segregation 1 like)
- FLRT3 (fibronectin leucine rich transmembrane protein 3)
- COL9A2 (collagen type IX alpha 2 chain)
- CCDC170 (coiled-coil domain containing 170)
- TOP2A (DNA topoisomerase II alpha)
- DIO2 (iodothyronine deiodinase 2)
- SCGB2A2 (secretoglobin family 2A member 2)
- CDC7 (cell division cycle 7)
- SCGB2A1 (secretoglobin family 2A member 1)
- CST4 (cystatin S)
- UST (uronyl 2-sulfotransferase)
- SERPINB5 (serpin family B member 5)
- IFI27 (interferon alpha inducible protein 27)
- SCD (stearoyl-CoA desaturase)
- AREG (amphiregulin)
- TYMS (thymidylate synthetase)
